Organism: Pseudomonas aeruginosa PAO1
Source: Gene Ontology annotations
Aspect: biological process
Evidence codes: IBA biological aspect of ancestor; IMP mutant phenotype

Genes annotated directly (6):
- liuE (3-hydroxy-3-isohexenylglutaryl-CoA/hydroxy-methylglutaryl-CoA lyase): involved in, IMP PMID:19459965; IBA
- liuD (methylcrotonyl-CoA carboxylase subunit alpha): involved in, IMP PMID:16820476
- liuB (methylcrotonyl-CoA carboxylase subunit beta): involved in, IBA
- liuA (isovaleryl-CoA dehydrogenase): involved in, IBA
- liuC (gamma-carboxygeranoyl-CoA hydratase): involved in, IMP PMID:16820476
- PA2355 (FMNH2-dependent monooxygenase): involved in, IBA

GO term: L-leucine catabolic process
The chemical reactions and pathways resulting in the breakdown of L-leucine.
Identifier: GO:0006552
Synonyms: L-leucine breakdown; L-leucine catabolism; L-leucine degradation
Parent terms: is a L-leucine metabolic process; is a branched-chain amino acid catabolic process; is a proteinogenic amino acid catabolic process
